regulation of cell size
Canis lupus familiaris, Gene Ontology annotations

Any process that modulates the size of a cell.

Identifier: GO:0008361
Synonyms: cell size control
Parent terms: is a regulation of cellular component size
Child terms with annotated genes: cell volume homeostasis (26); negative regulation of cell size (1); positive regulation of cell size (2); regulation of extent of cell growth (29)
Aspect: biological process
Evidence codes: IBA biological aspect of ancestor; IEA electronic annotation

Genes annotated directly (5):
- ARHGAP35 (Rho GTPase activating protein 35): involved in, IBA; IEA
- NHERF1 (NHERF family PDZ scaffold protein 1): involved in, IEA
- MTOR (mechanistic target of rapamycin kinase): involved in, IEA
- ARHGAP5 (Rho GTPase activating protein 5): involved in, IBA; IEA
- RPTOR (regulatory associated protein of MTOR complex 1): involved in, IEA

Further genes annotated to more specific terms (58):
- A0A8I3PBG7
- A0A8I3S9X7
- ABCB8 (ATP binding cassette subfamily B member 8)
- ABL1 (ABL proto-oncogene 1, non-receptor tyrosine kinase)
- AQP1 (aquaporin 1)
- AQP11 (aquaporin 11)
- AQP4 (aquaporin 4)
- BDNF (brain derived neurotrophic factor)
- BMPR2 (bone morphogenetic protein receptor type 2)
- CAV3 (caveolin 3)
- CCDC51 (coiled-coil domain containing 51)
- CDKL3 (cyclin dependent kinase like 3)
- CDKL5 (cyclin dependent kinase like 5)
- CLN3 (CLN3 lysosomal/endosomal transmembrane protein, battenin)
- CLNS1A (chloride nucleotide-sensitive channel 1A)
- DBNL (drebrin like)
- DIP2B (disco interacting protein 2 homolog B)
- DSCAM (DS cell adhesion molecule)
- EDN1 (endothelin 1)
- EPHA7 (EPH receptor A7)
- GNB3 (G protein subunit beta 3)
- ISLR (immunoglobulin superfamily containing leucine rich repeat)
- ISLR2 (immunoglobulin superfamily containing leucine rich repeat 2)
- KCNMA1 (potassium calcium-activated channel subfamily M alpha 1)
- LRRC8A (leucine rich repeat containing 8 VRAC subunit A)
- LRRC8E (leucine rich repeat containing 8 VRAC subunit E)
- MAP2 (microtubule associated protein 2)
- MAP3K13 (mitogen-activated protein kinase kinase kinase 13)
- MT-III (transcription initiation factor TFIID subunit 4)
- OXSR1 (oxidative stress responsive kinase 1)
- PLXNA3 (plexin A3)
- PLXNA4 (plexin A4)
- POU4F2 (POU class 4 homeobox 2)
- PRR16 (proline rich 16)
- PTPRS (protein tyrosine phosphatase receptor type S)
- RTN4 (reticulon 4)
- SEMA3A (semaphorin 3A)
- SEMA3G (semaphorin 3G)
- SEMA7A (semaphorin 7A)
- SHANK3 (SH3 and multiple ankyrin repeat domains 3)
- SIN3A (SIN3 transcription regulator family member A)
- SLC12A1 (solute carrier family 12 member 1)
- SLC12A2 (solute carrier family 12 member 2)
- SLC12A3 (solute carrier family 12 member 3)
- SLC12A4 (solute carrier family 12 member 4)
- SLC12A5 (solute carrier family 12 member 5)
- SLC12A6 (solute carrier family 12 member 6)
- SLC12A7 (solute carrier family 12 member 7)
- SLC12A8 (solute carrier family 12 member 8)
- SLC12A9 (solute carrier family 12 member 9)
- STK39 (serine/threonine kinase 39)
- TRPV2 (transient receptor potential cation channel subfamily V member 2)
- TWF2 (twinfilin actin binding protein 2)
- ULK1 (unc-51 like autophagy activating kinase 1)
- ULK2 (unc-51 like autophagy activating kinase 2)
- VIM (vimentin)
- WNK1 (WNK lysine deficient protein kinase 1)
- ZFYVE27 (zinc finger FYVE-type containing 27)
